Relations of Homo sapiens H3C11 in curated interaction databases, through Pathway Commons (part 1 of 2)

H3C11 interacts with A2M (IntAct) [PMID 32814053]; ACE2 (BioGRID) [PMID 36057605]; ACIN1 (BioGRID) [PMID 26527279]; ACO2 (BioGRID) [PMID 27684187]; ACTBL2 (IntAct/BioGRID) [PMID 29568061]; ACTG1 (BioGRID) [PMID 26527279]; ACTL6A (BioGRID) [PMID 26527279, 36089195]; ACTR5 (IntAct) [PMID 29643506]; ADNP (IntAct/BioGRID) [PMID 29568061, 34079125, 36089195]; ADNP2 (BioGRID) [PMID 36089195]; ADSS2 (BioGRID) [PMID 27684187]; AFF4 (IntAct/BioGRID) [PMID 29568061, 36089195]; AHCTF1 (BioGRID) [PMID 34079125, 36089195]; AHSG (IntAct/BioGRID) [PMID 29568061]; AIMP2 (IntAct) [PMID 27107014]; AIRE (IntAct/BioGRID) [PMID 18292755]; AKAP5 (IntAct/BioGRID) [PMID 26496610]; AKT2 (BioGRID) [PMID 22158034]; ANAPC1 (IntAct/BioGRID) [PMID 29568061]; ANAPC11 (BioGRID) [PMID 32076268]; ANAPC16 (IntAct/BioGRID) [PMID 29568061]; ANAPC5 (IntAct/BioGRID) [PMID 29568061]; ANAPC7 (BioGRID) [PMID 36089195]; ANK3 (BioGRID) [PMID 34079125]; ANKRD42 (IntAct/BioGRID) [PMID 29568061].
H3C11 interacts with ANLN (BioGRID) [PMID 36089195]; ANP32A (BioGRID) [PMID 15100215, 15136563]; ANP32B (IntAct/BioGRID) [PMID 18039846, 29568061]; ANP32E (IntAct/BioGRID) [PMID 24463511, 29568061]; AP2B1 (BioGRID) [PMID 34079125]; APEX1 (BioGRID) [PMID 36089195]; API5 (IntAct/BioGRID) [PMID 29568061]; APLF (BioGRID) [PMID 33961781]; AQR (IntAct/BioGRID) [PMID 29568061]; ARHGAP11A (IntAct/BioGRID) [PMID 25281560, 36089195]; ARID2 (IntAct/BioGRID) [PMID 26527279, 29568061, 36089195]; ARID3A (IntAct/BioGRID) [PMID 29568061, 36089195]; ARID3B (BioGRID) [PMID 36089195]; ARID4A (BioGRID) [PMID 36089195]; ARID4B (IntAct/BioGRID) [PMID 29568061]; ASF1A (BIND/IntAct/DIP/BioGRID/HPRD) [PMID 10759893, 14718166, 15664198, 18971269, 19410544, 19498464 and 13 more]; ASF1B (BIND/IntAct/DIP/BioGRID/HPRD) [PMID 12842904, 14718166, 15664198, 17353931, 19410544, 19498464 and 12 more]; ASH1L (BioGRID) [PMID 17923682, 21239497]; ASH2L (BioGRID) [PMID 16713563]; ASXL2 (BioGRID) [PMID 11742995, 27775714]; ATAD2 (IntAct/BioGRID) [PMID 25281560, 34079125, 36089195]; ATAD2B (BioGRID) [PMID 36089195]; ATAD5 (IntAct/BioGRID) [PMID 25281560, 29568061, 34079125, 36089195]; ATM (BioGRID) [PMID 20081839]; ATP5MG (BioGRID) [PMID 36089195].
H3C11 interacts with ATRX (IntAct/BioGRID) [PMID 21421568, 29568061, 33961781, 34079125, 36089195]; ATXN1 (IntAct/BioGRID) [PMID 23275563]; ATXN3 (IntAct) [PMID 32814053]; ATXN7 (IntAct) [PMID 15115762]; AURKA (BioGRID) [PMID 20596670]; AURKB (BioGRID/HPRD) [PMID 10949293, 11756469, 18477699, 21397507, 24571573, 34079125 and 1 more]; AURKC (BioGRID) [PMID 15316025]; BANF1 (IntAct/BioGRID) [PMID 16203725, 16622419, 25281560]; BAP1 (BioGRID) [PMID 36089195]; BARD1 (IntAct/BioGRID) [PMID 25281560, 25634209, 36089195]; BAZ1A (BioGRID) [PMID 25533843, 34079125, 36089195]; BAZ1B (IntAct/BioGRID) [PMID 23319141, 29568061, 34079125, 36089195]; BAZ2A (BioGRID) [PMID 34079125, 36089195]; BAZ2B (BioGRID) [PMID 36089195]; BBX (IntAct/BioGRID) [PMID 29568061, 36089195]; BCAP31 (BioGRID) [PMID 34079125]; BCAS3 (BioGRID) [PMID 17505058]; BCAS4 (BioGRID) [PMID 17505058]; BCCIP (IntAct/BioGRID) [PMID 29568061, 36089195]; BCLAF1 (BioGRID) [PMID 26527279]; BCORL1 (BioGRID) [PMID 36089195]; BIRC5 (BioGRID) [PMID 36089195]; BLM (IntAct/BioGRID) [PMID 29568061, 34079125, 36089195]; BMI1 (BioGRID) [PMID 26468281, 36089195]; BMS1 (BioGRID) [PMID 26527279].
H3C11 interacts with BOD1L1 (BioGRID) [PMID 36089195]; BOLA2 (BioGRID) [PMID 26527279]; BOLA2B (BioGRID) [PMID 26527279]; BOP1 (BioGRID) [PMID 36089195]; BORCS6 (BioGRID) [PMID 34079125]; BPTF (IntAct/BioGRID) [PMID 16728976, 29568061, 34079125, 36089195]; BRCA1 (BioGRID) [PMID 36089195]; BRD1 (IntAct/BioGRID) [PMID 25281560, 27142060, 36089195]; BRD2 (IntAct/BioGRID) [PMID 21179020, 25281560, 29568061, 34079125, 36089195]; BRD3 (IntAct/BioGRID) [PMID 25281560, 34079125, 36089195]; BRD4 (IntAct/BioGRID) [PMID 19766566, 29568061, 30554943, 32416067, 36089195]; BRD7 (IntAct/BioGRID) [PMID 12489984, 26527279, 29568061, 36089195]; BRD8 (IntAct) [PMID 24463511]; BRD9 (BioGRID) [PMID 36089195]; BRIP1 (BioGRID) [PMID 27399284, 36089195]; BRIX1 (IntAct/BioGRID) [PMID 29568061]; BRMS1L (IntAct/BioGRID) [PMID 29568061]; BRPF1 (BioGRID) [PMID 20400950, 36089195]; BTF3 (BioGRID) [PMID 33644029]; BUB3 (BioGRID) [PMID 26527279]; BUD31 (IntAct/BioGRID) [PMID 29568061, 36089195]; C17orf49 (IntAct/BioGRID) [PMID 29568061]; C1QBP (IntAct/BioGRID) [PMID 29568061, 33961781]; C1orf174 (IntAct/BioGRID) [PMID 29568061]; C5orf24 (BioGRID) [PMID 36089195].
H3C11 interacts with C7orf50 (IntAct/BioGRID) [PMID 29568061, 36089195]; C9orf78 (IntAct/BioGRID) [PMID 29568061, 36089195]; CABIN1 (IntAct/BioGRID) [PMID 24981860, 25281560, 33961781]; CACTIN (IntAct/BioGRID) [PMID 29568061, 36089195]; CALR (BioGRID) [PMID 36089195]; CAMK2A (IntAct/BioGRID) [PMID 31980649]; CAMSAP3 (BioGRID) [PMID 26527279]; CARM1 (BioGRID) [PMID 12498683, 15471871, 17043108, 22451921, 28844863]; CBX1 (IntAct/BioGRID/HPRD) [PMID 11242053, 11882902, 15100215, 15136563, 15960974, 16415788 and 5 more]; CBX2 (IntAct/DIP/BioGRID) [PMID 18927235, 25281560, 34079125, 36089195]; CBX3 (IntAct/BioGRID) [PMID 15136563, 16415788, 20011120, 20871592, 24576085, 24981860 and 4 more]; CBX4 (IntAct/DIP/BioGRID) [PMID 18927235, 36089195]; CBX5 (IntAct/BioGRID) [PMID 16415788, 16622419, 16687578, 19498464, 19783980, 20011120 and 10 more]; CBX6 (IntAct/DIP/BioGRID) [PMID 18927235]; CBX7 (IntAct/DIP/BioGRID) [PMID 16537902, 18927235]; CBX8 (IntAct/DIP/BioGRID) [PMID 18927235, 36089195]; CCAR1 (BioGRID) [PMID 26527279]; CCDC6 (BioGRID) [PMID 26496610]; CCDC71L (BioGRID) [PMID 36089195]; CCDC86 (BioGRID) [PMID 26527279, 36089195]; CCDC92 (IntAct) [PMID 27107014]; CCNF (BioGRID) [PMID 33729478]; CCNL1 (BioGRID) [PMID 36089195]; CD81 (BioGRID) [PMID 23463506]; CDAN1 (IntAct/BioGRID) [PMID 22407294, 24981860, 25281560].
H3C11 interacts with CDC16 (IntAct/BioGRID) [PMID 29568061]; CDC20 (BioGRID) [PMID 36520528]; CDC23 (IntAct/BioGRID) [PMID 29568061]; CDC27 (IntAct/BioGRID) [PMID 29568061, 36089195]; CDC45 (BioGRID) [PMID 20818375]; CDC73 (BioGRID) [PMID 22451921]; CDCA2 (IntAct/BioGRID) [PMID 25281560, 34079125, 36089195]; CDCA5 (IntAct/BioGRID) [PMID 25281560, 34079125]; CDCA8 (IntAct/BioGRID) [PMID 25281560, 34079125, 36089195]; CDH1 (BioGRID) [PMID 25468996, 29466696]; CDIN1 (IntAct/BioGRID) [PMID 25281560]; CDK8 (IntAct) [PMID 26496610]; CDK9 (BioGRID) [PMID 26209609]; CDYL (IntAct/BioGRID) [PMID 16415788, 19808672, 33097091, 34079125, 36089195]; CDYL2 (BioGRID) [PMID 33097091]; CENPA (BioGRID/HPRD) [PMID 15282608, 16622419]; CENPC (BioGRID) [PMID 34079125, 36089195]; CENPM (BioGRID) [PMID 25775162]; CENPT (BioGRID) [PMID 25775162]; CENPV (BioGRID) [PMID 36089195]; CENPW (BioGRID) [PMID 25775162]; CEP170P1 (IntAct) [PMID 26496610]; CETN2 (BioGRID) [PMID 33961781]; CFDP1 (IntAct/BioGRID) [PMID 29568061]; CHAF1A (BIND/IntAct/DIP/BioGRID/HPRD) [PMID 14718166, 15327775, 15664198, 16622419, 17081972, 19410544 and 16 more].
H3C11 interacts with CHAF1B (BIND/IntAct/DIP/BioGRID/HPRD) [PMID 14718166, 15664198, 16622419, 17081972, 19410544, 19410545 and 16 more]; CHAMP1 (IntAct/BioGRID) [PMID 29568061, 36089195]; CHD1 (BioGRID) [PMID 16372014, 34079125, 36089195]; CHD1L (BioGRID) [PMID 36089195]; CHD3 (IntAct/BioGRID) [PMID 11850410, 16728976, 25533843, 29020631, 29568061, 34079125 and 1 more]; CHD4 (BioGRID) [PMID 21278251, 24576085, 26527279, 31970415, 32251276, 32744500 and 1 more]; CHD5 (BioGRID) [PMID 36089195]; CHD6 (BioGRID) [PMID 36089195]; CHD7 (BioGRID) [PMID 34079125, 36089195]; CHD8 (IntAct/BioGRID) [PMID 29568061, 34079125, 36089195]; CHEK1 (BioGRID) [PMID 29760279]; CHERP (BioGRID) [PMID 26527279]; CHTOP (IntAct/BioGRID) [PMID 29568061]; CHUK (BioGRID) [PMID 35918322]; CIC (BioGRID) [PMID 36089195]; CIZ1 (BioGRID) [PMID 36089195]; CKAP4 (BioGRID) [PMID 26527279, 34079125]; CLPX (IntAct/BioGRID) [PMID 29568061]; CLTCL1 (BioGRID) [PMID 33961781]; CMAS (IntAct/BioGRID) [PMID 25281560, 29568061, 36089195]; CNBP (BioGRID) [PMID 26527279]; CNOT7 (IntAct) [PMID 24209620]; COPRS (IntAct/BioGRID) [PMID 18404153, 26527279]; COPS2 (BioGRID) [PMID 17339334]; CPVL (IntAct/BioGRID) [PMID 25281560].
H3C11 interacts with CREB1 (BioGRID) [PMID 12933667, 19279000]; CREBBP (BioGRID) [PMID 10097092, 11585930, 12566391, 12665567, 14720327, 15005629 and 7 more]; CRTC2 (BioGRID) [PMID 19279000]; CSN2 (BioGRID) [PMID 36089195]; CSNK2A1 (BioGRID) [PMID 36089195]; CSNK2A2 (BioGRID) [PMID 36089195]; CSNK2B (BioGRID) [PMID 36089195]; CSTB (BioGRID) [PMID 20075068, 26527279]; CSTF3 (IntAct/BioGRID) [PMID 29568061]; CTBP1 (IntAct) [PMID 31041561]; CTCF (IntAct/BioGRID) [PMID 29568061]; CTCFL (BioGRID) [PMID 17048991]; CTDSPL2 (BioGRID) [PMID 36089195]; CTNNB1 (BioGRID) [PMID 27684187]; CTNNBL1 (IntAct/BioGRID) [PMID 29568061]; CTR9 (BioGRID) [PMID 22451921]; CTSD (IntAct) [PMID 32814053]; CUL4A (BioGRID) [PMID 17041588]; CUL4B (BioGRID) [PMID 28225217]; CUX1 (IntAct/BioGRID) [PMID 29568061, 34079125, 36089195]; CWC15 (BioGRID) [PMID 26527279]; CWC27 (BioGRID) [PMID 36089195]; CWF19L1 (IntAct/BioGRID) [PMID 29568061]; CYP1B1 (BioGRID) [PMID 26944194]; DAP3 (BioGRID) [PMID 36089195].
H3C11 interacts with DAW1 (BioGRID) [PMID 24981860]; DAXX (IntAct/DIP/BioGRID) [PMID 23142979, 25275136, 28514442, 33961781]; DBN1 (BioGRID) [PMID 26527279]; DCAF1 (BioGRID) [PMID 22184063]; DCPS (BioGRID) [PMID 29478914]; DCUN1D5 (BioGRID) [PMID 36089195]; DDB1 (IntAct/BioGRID) [PMID 17041588, 31142837, 36089195]; DDB2 (IntAct/BioGRID) [PMID 28035050, 31142837]; DDX10 (IntAct/BioGRID) [PMID 29568061]; DDX18 (IntAct/BioGRID) [PMID 29568061]; DDX21 (BioGRID) [PMID 26527279]; DDX24 (IntAct/BioGRID) [PMID 29568061, 36089195]; DDX27 (IntAct/BioGRID) [PMID 29568061]; DDX31 (IntAct/BioGRID) [PMID 29568061, 36089195]; DDX52 (IntAct/BioGRID) [PMID 29568061]; DDX54 (IntAct/BioGRID) [PMID 29568061, 36089195]; DDX55 (BioGRID) [PMID 36089195]; DEK (IntAct/BioGRID) [PMID 12140263, 16696975, 29568061, 36089195]; DENND6A (BioGRID) [PMID 34079125]; DHCR7 (BioGRID) [PMID 36089195]; DHFR2 (BioGRID) [PMID 34079125]; DHX35 (IntAct/BioGRID) [PMID 29568061]; DHX37 (IntAct/BioGRID) [PMID 29568061, 36089195]; DHX38 (IntAct/BioGRID) [PMID 29568061]; DHX8 (BioGRID) [PMID 36089195].
H3C11 interacts with DIDO1 (IntAct/BioGRID) [PMID 29568061, 34581668, 36089195]; DLGAP5 (BioGRID) [PMID 36089195]; DMAP1 (IntAct/BioGRID) [PMID 24463511, 29568061, 36089195]; DNAJC11 (IntAct) [PMID 26496610]; DNAJC17 (IntAct/BioGRID) [PMID 29568061]; DNAJC8 (IntAct/BioGRID) [PMID 29568061]; DNAJC9 (IntAct/BioGRID) [PMID 19410544, 25281560, 26527279, 29568061, 32296183, 33957083 and 1 more]; DNM2 (IntAct) [PMID 32814053]; DNMT1 (IntAct/BioGRID) [PMID 26527279, 29568061, 32144273, 32884836, 34079125, 36089195]; DNMT3A (IntAct/BioGRID) [PMID 19834512, 20223770, 25281560, 26912663, 34079125, 36089195]; DNMT3B (BioGRID) [PMID 26912663]; DNTTIP1 (IntAct/BioGRID) [PMID 25281560, 36089195]; DNTTIP2 (BioGRID) [PMID 34079125, 36089195]; DPF2 (BioGRID) [PMID 27775714, 28533407, 29429572]; DPF3 (IntAct/BioGRID) [PMID 27402533]; DPP4 (BioGRID) [PMID 34709727]; DPY30 (BioGRID) [PMID 36089195]; DSP (BioGRID) [PMID 26527279]; DTX2 (BioGRID) [PMID 32937373]; DYNC1H1 (IntAct/BioGRID) [PMID 29568061]; DYRK1A (BioGRID) [PMID 10644696]; E2F7 (BioGRID) [PMID 26527279]; EBNA1BP2 (IntAct/BioGRID) [PMID 29568061, 34079125, 36089195]; EDF1 (IntAct/BioGRID) [PMID 25281560, 29568061]; EED (BioGRID) [PMID 17210640, 34079125, 36089195].
H3C11 interacts with EEF1A1 (BioGRID) [PMID 26527279]; EGFR (IntAct) [PMID 12577067]; EGLN1 (BioGRID) [PMID 19624289]; EHMT1 (IntAct/BioGRID) [PMID 20084102, 20118233, 29568061, 30102379, 33961781, 34079125 and 1 more]; EHMT2 (IntAct/BioGRID) [PMID 16185068, 20118233, 25420628, 29568061, 33961781, 34079125 and 1 more]; EID1 (BioGRID) [PMID 11964378]; EIF4B (BioGRID) [PMID 26527279]; EIF4G1 (BioGRID) [PMID 24248602]; ELF2 (IntAct/BioGRID) [PMID 25281560, 29568061, 36089195]; ELK4 (IntAct/BioGRID) [PMID 31980649]; ELOA (IntAct/BioGRID) [PMID 29568061, 36089195]; EMD (IntAct/BioGRID) [PMID 29568061]; EMG1 (IntAct/BioGRID) [PMID 29568061, 36089195]; EP300 (BioGRID) [PMID 8945521, 10545121, 11689448, 11691934, 11830591, 11884585 and 35 more]; EP400 (IntAct) [PMID 24463511]; EPC1 (IntAct) [PMID 24463511]; EPC2 (IntAct) [PMID 24463511]; ERCC6 (BioGRID) [PMID 11003660]; ERH (BioGRID) [PMID 26527279]; ESCO1 (BioGRID) [PMID 20331966]; ESCO2 (BioGRID) [PMID 30779731]; ESR1 (IntAct/BioGRID) [PMID 23403292, 31527615]; ESR2 (BioGRID) [PMID 29509190]; ESS2 (BioGRID) [PMID 36089195]; ETV6 (BioGRID) [PMID 31941781].
H3C11 interacts with EXOSC10 (IntAct/BioGRID) [PMID 29568061]; EXOSC2 (IntAct/BioGRID) [PMID 29568061, 36089195]; EXOSC9 (IntAct/BioGRID) [PMID 29568061]; EYA3 (BioGRID) [PMID 36089195]; EZH2 (BioGRID) [PMID 16224021, 16431907, 33479123, 34079125, 35013218, 36089195 and 1 more]; EZHIP (IntAct/BioGRID) [PMID 29568061]; FAM169A (BioGRID) [PMID 36089195]; FAM50A (IntAct/BioGRID) [PMID 29568061, 36089195]; FAN1 (IntAct) [PMID 26496610]; FANCD2 (BioGRID) [PMID 22828868, 29760279]; FANCI (BioGRID) [PMID 36089195]; FBLIM1 (IntAct/BioGRID) [PMID 25416956, 28514442, 33961781]; FBLN1 (IntAct/BioGRID) [PMID 29568061]; FBXO38 (BioGRID) [PMID 36089195]; FBXO44 (BioGRID) [PMID 33357448]; FEN1 (IntAct/BioGRID) [PMID 29568061, 36089195]; FGF14 (IntAct) [PMID 25416956]; FLI1 (BioGRID) [PMID 36089195]; FLNA (BioGRID) [PMID 26527279]; FLOT1 (IntAct/BioGRID) [PMID 25281560]; FLYWCH1 (BioGRID) [PMID 36089195]; FLYWCH2 (IntAct/BioGRID) [PMID 25281560]; FOLH1B (BioGRID) [PMID 34079125]; FOXA1 (BioGRID) [PMID 27926873]; FOXC1 (BioGRID) [PMID 36089195].
H3C11 interacts with FOXJ3 (BioGRID) [PMID 36089195]; FOXK2 (BioGRID) [PMID 36089195]; FOXP1 (BioGRID) [PMID 31941781]; FRG1 (IntAct/BioGRID) [PMID 29568061, 36089195]; FSBP (BioGRID) [PMID 36089195]; FSIP2 (BioGRID) [PMID 36089195]; FTSJ3 (IntAct/BioGRID) [PMID 29568061]; GABPA (BioGRID) [PMID 36089195]; GADD45GIP1 (BioGRID) [PMID 26527279]; GATA4 (BioGRID) [PMID 36089195]; GATAD1 (BioGRID) [PMID 36089195]; GATAD2A (IntAct/BioGRID) [PMID 16415179, 26527279, 29568061, 34079125, 36089195]; GATAD2B (IntAct/BioGRID) [PMID 16415179, 26527279, 29568061, 33961781, 36089195]; GCG (BioGRID) [PMID 30713523]; GINS3 (BioGRID) [PMID 33961781]; GLYR1 (IntAct/BioGRID) [PMID 26527279, 26912663, 29568061, 34079125, 36089195]; GNB2 (BioGRID) [PMID 33961781]; GNB4 (IntAct/BioGRID) [PMID 25281560]; GNL2 (IntAct/BioGRID) [PMID 29568061, 36089195]; GNL3 (IntAct/BioGRID) [PMID 29568061]; GNL3L (BioGRID) [PMID 36089195]; GPATCH4 (BioGRID) [PMID 34079125, 36089195]; GPKOW (BioGRID) [PMID 36089195]; GPX4 (BioGRID) [PMID 36089195]; GRB2 (IntAct/BioGRID) [PMID 12577067].
H3C11 interacts with GRIP1 (BioGRID) [PMID 15471871]; GRN (IntAct) [PMID 32814053]; GRPEL1 (IntAct/BioGRID) [PMID 29568061]; GRWD1 (BioGRID) [PMID 34933446]; GSK3B (IntAct/BioGRID) [PMID 30824926]; GSN (IntAct) [PMID 21179020]; GSTO1 (BioGRID) [PMID 19567704]; GTF2E1 (IntAct/BioGRID) [PMID 29568061, 36089195]; GTF2E2 (IntAct/BioGRID) [PMID 29568061]; GTF2F1 (IntAct/BioGRID) [PMID 29568061]; GTF2F2 (IntAct/BioGRID) [PMID 29568061, 36089195]; GTF2I (BioGRID) [PMID 26527279, 36089195]; GTF3C1 (IntAct/BioGRID) [PMID 29568061, 34079125, 36089195]; GTF3C2 (IntAct/BioGRID) [PMID 29568061, 33961781, 36089195]; GTF3C3 (IntAct/BioGRID) [PMID 29568061, 36089195]; GTF3C4 (IntAct/BioGRID) [PMID 29568061, 36089195]; GTF3C5 (IntAct/BioGRID) [PMID 29568061, 36089195]; GTPBP4 (IntAct/BioGRID) [PMID 29568061, 36089195]; H1-0 (IntAct/BioGRID) [PMID 29568061, 34079125]; H1-1 (IntAct/BioGRID) [PMID 16622419, 29568061, 29764937]; H1-10 (IntAct/BioGRID) [PMID 29568061]; H1-2 (BioGRID) [PMID 23319141, 26527279]; H1-4 (BioGRID) [PMID 23319141]; H1-5 (BioGRID) [PMID 23319141]; H1-6 (BioGRID) [PMID 33961781].
H3C11 interacts with H2AC1 (IntAct/BioGRID) [PMID 26527279, 27992841]; H2AC11 (IntAct/BioGRID) [PMID 23319141, 24463511, 24981860, 28514442, 33961781]; H2AC13 (IntAct/BioGRID) [PMID 23319141, 24463511, 24981860, 28514442, 33961781]; H2AC15 (IntAct/BioGRID) [PMID 23319141, 24463511, 24981860, 28514442, 33961781]; H2AC16 (IntAct/BioGRID) [PMID 23319141, 24463511, 24981860, 28514442, 33961781]; H2AC17 (IntAct/BioGRID) [PMID 23319141, 24463511, 24981860, 28514442, 33961781]; H2AC18 (IntAct/BioGRID) [PMID 25281560, 31759698]; H2AC19 (IntAct/BioGRID) [PMID 25281560, 31759698]; H2AC20 (BioGRID) [PMID 8598932, 16622419, 22467210, 24981860, 26527279]; H2AC21 (IntAct/BioGRID) [PMID 28514442, 33961781]; H2AC4 (IntAct/DIP/BioGRID) [PMID 20080577, 20498094, 21743476, 23415232, 27248496, 29643506 and 2 more]; H2AC7 (IntAct) [PMID 27992841]; H2AC8 (IntAct/DIP/BioGRID) [PMID 20080577, 20498094, 21743476, 23415232, 27248496, 29643506 and 2 more]; H2AX (BioGRID) [PMID 16622419, 20224553, 20587414, 23319141, 26095369, 29229926 and 1 more]; H2AZ1 (BIND/IntAct/BioGRID) [PMID 11101893, 16622419, 23415232, 24463511, 33961781, 34079125]; H2BC1 (IntAct) [PMID 27992841]; H2BC10 (IntAct) [PMID 15115762, 24463511, 27992841]; H2BC11 (IntAct/DIP/BioGRID) [PMID 20498094, 21743476, 29643506, 31142837, 33961781]; H2BC12 (IntAct) [PMID 31759698]; H2BC18 (BioGRID) [PMID 34079125]; H2BC21 (BioGRID) [PMID 26527279, 34786730]; H2BC26 (BioGRID) [PMID 16622419]; H2BC3 (BioGRID) [PMID 20080577, 25533843, 27248496, 35938192]; H2BC4 (IntAct) [PMID 15115762, 24463511, 27992841]; H2BC6 (IntAct) [PMID 15115762, 24463511, 27992841].
H3C11 interacts with H2BC7 (IntAct) [PMID 15115762, 24463511, 27992841]; H2BC8 (IntAct) [PMID 15115762, 24463511, 27992841]; H3-3A (BioGRID) [PMID 29568061]; H3-3B (BioGRID) [PMID 29568061]; H3-7 (IntAct/BioGRID) [PMID 28514442, 33961781]; H3C13 (BioGRID) [PMID 24981860]; H3C14 (BioGRID) [PMID 24981860]; H3C15 (BioGRID) [PMID 24981860]; H4C1 (IntAct/DIP/BioGRID) [PMID 8598932, 12079350, 14578449, 14718166, 16622419, 18571423 and 25 more]; H4C11 (IntAct/DIP/BioGRID) [PMID 8598932, 12079350, 14578449, 14718166, 16622419, 18571423 and 25 more]; H4C12 (IntAct/DIP/BioGRID) [PMID 8598932, 12079350, 14578449, 14718166, 16622419, 18571423 and 25 more]; H4C13 (IntAct/DIP/BioGRID) [PMID 8598932, 12079350, 14578449, 14718166, 16622419, 18571423 and 25 more]; H4C14 (IntAct/DIP/BioGRID) [PMID 8598932, 12079350, 14578449, 14718166, 16622419, 18571423 and 25 more]; H4C15 (IntAct/DIP/BioGRID) [PMID 8598932, 12079350, 14578449, 14718166, 16622419, 18571423 and 25 more]; H4C16 (IntAct/DIP/BioGRID) [PMID 8598932, 12079350, 14578449, 14718166, 16622419, 18571423 and 25 more]; H4C2 (IntAct/DIP/BioGRID) [PMID 8598932, 12079350, 14578449, 14718166, 16622419, 18571423 and 25 more]; H4C3 (IntAct/DIP/BioGRID) [PMID 8598932, 12079350, 14578449, 14718166, 16622419, 18571423 and 25 more]; H4C4 (IntAct/DIP/BioGRID) [PMID 8598932, 12079350, 14578449, 14718166, 16622419, 18571423 and 25 more]; H4C5 (IntAct/DIP/BioGRID) [PMID 8598932, 12079350, 14578449, 14718166, 16622419, 18571423 and 25 more]; H4C6 (IntAct/DIP/BioGRID) [PMID 8598932, 12079350, 14578449, 14718166, 16622419, 18571423 and 25 more]; H4C8 (IntAct/DIP/BioGRID) [PMID 8598932, 12079350, 14578449, 14718166, 16622419, 18571423 and 25 more]; H4C9 (IntAct/DIP/BioGRID) [PMID 8598932, 12079350, 14578449, 14718166, 16622419, 18571423 and 25 more]; HADHA (IntAct/BioGRID) [PMID 29568061]; HASPIN (IntAct/BioGRID) [PMID 19918049, 21397507]; HAT1 (IntAct/DIP/BioGRID) [PMID 14718166, 19410544, 19498464, 20080577, 20504901, 24981860 and 7 more].
H3C11 interacts with HDAC1 (IntAct/BioGRID) [PMID 11850410, 24722339, 26496610, 26527279, 31874856, 36089195]; HDAC11 (IntAct/BioGRID) [PMID 23752268]; HDAC2 (BioGRID) [PMID 11850410, 12626569, 24722339, 36089195]; HDAC3 (BioGRID) [PMID 24722339]; HDAC5 (BioGRID) [PMID 24722339]; HDAC6 (BioGRID) [PMID 24722339, 35676659]; HDAC8 (BioGRID) [PMID 10926844]; HDGF (IntAct/BioGRID) [PMID 21907836, 25281560, 29568061, 36089195]; HDGFL2 (IntAct/BioGRID) [PMID 26721387, 29568061, 36089195]; HDGFL3 (BioGRID) [PMID 26912663]; HELLS (IntAct/BioGRID) [PMID 29568061, 34079125, 36089195]; HIRA (IntAct/BioGRID) [PMID 24981860, 25281560, 29568061, 33961781, 34079125, 36089195]; HIVEP1 (BioGRID) [PMID 36089195]; HLTF (BioGRID) [PMID 36089195]; HMCES (BioGRID) [PMID 33961781]; HMG20A (BioGRID) [PMID 33961781, 36089195]; HMGA1 (IntAct/BioGRID) [PMID 29568061, 34079125]; HMGA2 (IntAct/BioGRID) [PMID 25281560, 34079125]; HMGB1 (IntAct/BioGRID) [PMID 29568061, 29721183]; HMGB2 (IntAct/BioGRID) [PMID 29568061]; HMGB3 (IntAct/BioGRID) [PMID 25281560, 29568061, 36089195]; HMGN1 (BioGRID) [PMID 24981860]; HMGN2 (IntAct/BioGRID) [PMID 24981860, 29568061]; HMGN4 (IntAct/BioGRID) [PMID 25281560]; HMGXB4 (IntAct/BioGRID) [PMID 29568061, 36089195].
H3C11 interacts with HNF1B (BioGRID) [PMID 11242053]; HNRNPA1 (BioGRID) [PMID 26912663]; HNRNPA3 (IntAct/BioGRID) [PMID 29568061]; HNRNPAB (BioGRID) [PMID 26912663]; HNRNPK (BioGRID) [PMID 26527279]; HNRNPL (BioGRID) [PMID 26527279]; HOXA10 (BioGRID) [PMID 36089195]; HOXB9 (BioGRID) [PMID 36089195]; HOXD13 (BioGRID) [PMID 36089195]; HP1BP3 (IntAct/BioGRID) [PMID 29568061, 34079125, 36089195]; HPF1 (BioGRID) [PMID 28190768]; HSF1 (BioGRID) [PMID 35906200]; HSPA4 (BioGRID) [PMID 26527279]; HSPA5 (BioGRID) [PMID 26527279]; HSPA8 (BioGRID) [PMID 25330109]; HSPD1 (BioGRID) [PMID 26527279]; HTT (IntAct/BioGRID) [PMID 23275563, 32814053]; ICAM1 (BioGRID) [PMID 23463506]; IGSF8 (BioGRID) [PMID 23463506]; IK (IntAct/BioGRID) [PMID 29568061]; ILF3 (BioGRID) [PMID 26527279]; IMPDH2 (BioGRID) [PMID 34079125]; INCENP (IntAct/BioGRID) [PMID 25281560, 34079125, 36089195]; ING4 (IntAct/BioGRID) [PMID 17157298, 20053357, 20705953, 31754246, 32033221]; INO80 (IntAct) [PMID 29643506].
H3C11 interacts with INO80B (IntAct) [PMID 29643506]; INTS1 (IntAct/BioGRID) [PMID 29568061]; INTS12 (BioGRID) [PMID 36089195]; IPO4 (IntAct/BioGRID) [PMID 14718166, 19410544, 19498464, 22407294, 26527279, 28514442 and 2 more]; IPO5 (IntAct/BioGRID) [PMID 29568061, 36089195]; IPO7 (BioGRID) [PMID 36089195]; IPO9 (IntAct) [PMID 24463511]; IRF1 (BioGRID) [PMID 21740303]; ITGA4 (BioGRID) [PMID 22623428]; ITIH2 (IntAct/BioGRID) [PMID 29568061]; IWS1 (BioGRID) [PMID 33961781, 36089195]; JADE1 (BioGRID) [PMID 29382722]; JADE3 (BioGRID) [PMID 36089195]; JMJD1C (IntAct/BioGRID) [PMID 29568061, 36089195]; JMJD6 (BioGRID) [PMID 29373688]; KAT14 (BioGRID) [PMID 19103755]; KAT2A (IntAct/BioGRID) [PMID 14752096, 16287840, 18838386, 19103755, 29568061]; KAT2B (BioGRID) [PMID 10545121, 10891493, 11830591, 14752096, 15005629, 15611041 and 6 more]; KAT5 (BioGRID) [PMID 20351180, 29760279]; KAT6A (BioGRID) [PMID 11742995, 27775714]; KAT7 (BioGRID) [PMID 15963510, 29382722, 36089195]; KAT8 (BioGRID) [PMID 16227571, 19766566, 36089195]; KDELR1 (BioGRID) [PMID 36089195]; KDM1A (IntAct/DIP/BioGRID) [PMID 16079794, 16140033, 16223729, 16956976, 17529991, 20228790 and 4 more]; KDM1B (IntAct/BioGRID) [PMID 23266887, 25281560, 36089195].
H3C11 interacts with KDM2A (BioGRID) [PMID 34079125, 36089195]; KDM2B (BioGRID) [PMID 17994099, 22825849, 31218831, 31531877, 36089195]; KDM3A (BioGRID) [PMID 36089195]; KDM3B (BioGRID) [PMID 36089195]; KDM4A (IntAct/BioGRID) [PMID 16415788, 16601153, 16603238, 16732292, 34269483]; KDM4B (BioGRID) [PMID 36089195]; KDM4C (BioGRID) [PMID 16732293]; KDM5A (BioGRID) [PMID 36089195]; KDM5B (IntAct/DIP) [PMID 20228790]; KDM5C (IntAct) [PMID 17320160]; KDM5D (IntAct) [PMID 17320160]; KDM6A (BioGRID) [PMID 17713478, 34269483]; KDM6B (BioGRID) [PMID 17713478]; KDM8 (BioGRID) [PMID 24981860]; KHDRBS1 (BioGRID) [PMID 26527279]; KIAA1143 (IntAct/BioGRID) [PMID 29568061, 36089195]; KIF11 (IntAct/BioGRID) [PMID 26496610]; KIF18B (IntAct/BioGRID) [PMID 25281560, 29568061, 34079125, 36089195]; KIF20A (BioGRID) [PMID 36089195]; KIF20B (BioGRID) [PMID 34079125, 36089195]; KIF22 (IntAct/BioGRID) [PMID 25281560, 34079125, 36089195]; KIF23 (IntAct/BioGRID) [PMID 25281560, 29568061, 34079125, 36089195]; KIF2C (IntAct/BioGRID) [PMID 29568061]; KIF4A (IntAct/BioGRID) [PMID 29568061, 34079125, 36089195]; KIFAP3 (BioGRID) [PMID 20081839].
H3C11 interacts with KIFC1 (IntAct/BioGRID) [PMID 25281560, 29568061, 34079125, 36089195]; KMT2A (IntAct/BioGRID) [PMID 12453419, 16878130, 20452361, 20541251, 24235145, 24680668 and 5 more]; KMT2B (IntAct/BioGRID) [PMID 23870121, 29568061, 36089195]; KMT2C (BioGRID) [PMID 23870121]; KMT5A (IntAct/BioGRID) [PMID 24981860, 36089195]; KNOP1 (IntAct/BioGRID) [PMID 29568061, 34079125, 36089195]; KPNA1 (BioGRID) [PMID 36089195]; KPNA2 (BioGRID) [PMID 36089195]; KPNA5 (IntAct/BioGRID) [PMID 22810585, 29568061]; KRI1 (IntAct/BioGRID) [PMID 29568061]; KRR1 (IntAct/BioGRID) [PMID 29568061]; KRT10 (BioGRID) [PMID 36089195]; KRT18 (BioGRID) [PMID 26527279]; L3MBTL1 (IntAct) [PMID 16415788]; L3MBTL2 (BioGRID) [PMID 24369422, 36089195]; L3MBTL3 (IntAct/BioGRID) [PMID 29568061, 33097091]; LAMP2 (IntAct) [PMID 32814053]; LANCL2 (BioGRID) [PMID 36089195]; LARP1 (IntAct/BioGRID) [PMID 29568061]; LARP7 (IntAct/BioGRID) [PMID 29568061]; LASP1 (BioGRID) [PMID 25982273]; LBR (IntAct/BioGRID) [PMID 22052904, 29568061]; LCOR (IntAct/BioGRID) [PMID 25281560]; LCORL (BioGRID) [PMID 36089195]; LEMD3 (IntAct/BioGRID) [PMID 29568061].
H3C11 interacts with LEO1 (BioGRID) [PMID 22451921]; LIG3 (IntAct/BioGRID) [PMID 25281560, 29568061, 33961781, 34079125, 36089195]; LIMA1 (BioGRID) [PMID 26527279]; LIN28A (IntAct) [PMID 34816099]; LIN54 (BioGRID) [PMID 36089195]; LMNA (BioGRID) [PMID 25948554, 26527279, 30419336]; LNPK (BioGRID) [PMID 34079125]; LRIF1 (IntAct/BioGRID) [PMID 25281560, 36089195]; LRRC41 (BioGRID) [PMID 36089195]; LRRC59 (BioGRID) [PMID 36089195]; LRRK2 (BioGRID) [PMID 20876399]; LRWD1 (IntAct/BioGRID) [PMID 29568061, 36089195]; LTV1 (IntAct/BioGRID) [PMID 29568061]; LYAR (BioGRID) [PMID 36089195]; MACROH2A1 (BIND/IntAct/BioGRID) [PMID 16107708, 16622419, 23319141, 24981860, 25417162, 28514442 and 2 more]; MACROH2A2 (IntAct/BioGRID) [PMID 25281560, 33961781, 34079125]; MAD2L1 (BioGRID) [PMID 27198228]; MAGOHB (IntAct/BioGRID) [PMID 29568061]; MAP7D1 (IntAct/BioGRID) [PMID 29568061]; MAPRE2 (IntAct/BioGRID) [PMID 29568061]; MAT2A (BioGRID) [PMID 26527279]; MBD1 (BioGRID) [PMID 15327775]; MBD2 (BioGRID) [PMID 34079125]; MBD3 (IntAct/BioGRID) [PMID 26527279, 29568061, 33961781, 36089195]; MBD4 (BioGRID) [PMID 36089195].
H3C11 interacts with MBD5 (BioGRID) [PMID 26912663]; MCM2 (IntAct/DIP/BioGRID) [PMID 25963833, 26167883, 26527279, 28514442, 33961781]; MCM3 (IntAct/DIP/BioGRID) [PMID 26167883, 26527279, 29760279]; MCM4 (IntAct/BioGRID) [PMID 21179020, 26527279, 28514442, 33961781]; MCM5 (BioGRID) [PMID 25963833, 26527279]; MCM6 (IntAct/BioGRID) [PMID 26527279, 28514442, 33961781]; MCM7 (IntAct/BioGRID) [PMID 21179020, 26527279, 28514442, 33961781]; MDC1 (IntAct/BioGRID) [PMID 29568061, 34079125, 36089195]; MEAF6 (BioGRID) [PMID 36089195]; MECOM (BioGRID) [PMID 30462309]; MECP2 (IntAct/BioGRID) [PMID 25281560, 30102379, 34079125, 36089195]; MED1 (BioGRID) [PMID 36089195]; MED14 (IntAct/BioGRID) [PMID 29568061]; MED16 (BioGRID) [PMID 19410544]; MEN1 (IntAct/BioGRID) [PMID 17050672, 25281560, 29568061]; MEPCE (IntAct/BioGRID) [PMID 29568061]; METAP2 (BioGRID) [PMID 36089195]; METTL14 (IntAct) [PMID 29507755]; MGA (IntAct/BioGRID) [PMID 26527279, 29568061, 34079125, 36089195]; MICALL2 (BioGRID) [PMID 36307841]; MIDEAS (IntAct/BioGRID) [PMID 29568061, 36089195]; MIER1 (BioGRID) [PMID 36089195]; MIER2 (BioGRID) [PMID 36089195]; MIS12 (BioGRID) [PMID 36089195]; MIS18BP1 (BioGRID) [PMID 36089195].
H3C11 interacts with MKI67 (IntAct/BioGRID) [PMID 29568061, 34079125, 36089195]; MLH1 (BioGRID) [PMID 36089195]; MLLT1 (IntAct/BioGRID) [PMID 29568061]; MLLT3 (BioGRID) [PMID 30385749]; MLLT6 (BioGRID) [PMID 36089195]; MMS22L (IntAct/BioGRID) [PMID 26527279, 28514442, 33961781]; MOGS (IntAct/BioGRID) [PMID 29568061]; MORC2 (IntAct/BioGRID) [PMID 29568061, 32112098, 36089195]; MORC3 (IntAct/BioGRID) [PMID 25281560, 34079125, 36089195]; MORF4L2 (BioGRID) [PMID 36089195]; MOV10 (IntAct/BioGRID) [PMID 29568061]; MPG (BioGRID) [PMID 36089195]; MPHOSPH8 (IntAct/BioGRID) [PMID 20871592, 25870236, 36089195]; MRE11 (BioGRID) [PMID 26527279]; MRGBP (BioGRID) [PMID 36089195]; MRPL12 (IntAct/BioGRID) [PMID 29568061]; MRPL28 (IntAct/BioGRID) [PMID 29568061]; MRPS22 (IntAct/BioGRID) [PMID 29568061]; MRPS23 (IntAct/BioGRID) [PMID 29568061]; MRPS26 (IntAct/BioGRID) [PMID 29568061]; MRPS27 (IntAct/BioGRID) [PMID 29568061]; MRPS28 (BioGRID) [PMID 26527279]; MRPS34 (IntAct/BioGRID) [PMID 29568061]; MRPS35 (IntAct/BioGRID) [PMID 29568061]; MRPS5 (IntAct/BioGRID) [PMID 29568061].
H3C11 interacts with MRPS7 (IntAct/BioGRID) [PMID 29568061]; MRPS9 (IntAct/BioGRID) [PMID 29568061]; MSH2 (IntAct/BioGRID) [PMID 29568061, 36089195]; MSH3 (IntAct/BioGRID) [PMID 29568061, 33961781, 36089195]; MSH6 (IntAct/BioGRID) [PMID 26912663, 29568061, 36089195]; MSL1 (IntAct/BioGRID) [PMID 25281560, 36089195]; MSL3 (IntAct/BioGRID) [PMID 16227571, 25281560]; MTA1 (IntAct/BioGRID) [PMID 29568061, 33961781, 34079125]; MTA2 (BioGRID) [PMID 11850410, 26527279, 33961781, 36089195]; MTA3 (IntAct/BioGRID) [PMID 29568061, 33961781, 34079125, 36089195]; MTF2 (IntAct/BioGRID) [PMID 28869966, 36089195]; MYB (BioGRID) [PMID 29954426]; MYBBP1A (IntAct/BioGRID) [PMID 29568061]; MYC (IntAct) [PMID 21179020]; MYCBP (BioGRID) [PMID 26527279]; MYH10 (IntAct/BioGRID) [PMID 29568061]; MYH14 (IntAct/BioGRID) [PMID 29568061]; MYLK2 (IntAct/BioGRID) [PMID 31980649]; MYOD1 (BioGRID) [PMID 16858404]; MYSM1 (IntAct/BioGRID) [PMID 29568061, 36089195]; NACA (IntAct/BioGRID) [PMID 29568061]; NAP1L1 (IntAct/BioGRID) [PMID 24463511, 30902546]; NASP (IntAct/DIP/BioGRID/HPRD) [PMID 14718166, 16189514, 19410544, 19498464, 20080577, 20167597 and 13 more]; NAT10 (IntAct/BioGRID) [PMID 29568061, 36089195]; NBN (BioGRID) [PMID 21187428, 26527279].